Structure: adult lamina satellite glial cell
Species: Drosophila melanogaster
Database: Alliance of Genome Resources curated wild-type expression
Description: Cell body glial cell of the lamina. Unlike in other cell body rind regions of the brain, the cell body glia of the lamina form two distinct layers and multiple neuronal cell bodies may be found in one glial pocket (Kremer et al., 2017).
Identifier: FBbt:00005723
Synonyms: lamina cortex glial cell
Parent terms: is a adult optic lobe cell body glial cell; part of cell body rind of adult lamina
Child terms with annotated genes: adult distal lamina satellite glial cell (5); adult proximal lamina satellite glial cell (1)

Genes expressed here (4):
- Inx2 (Innexin 2): (adult stage, immunohistochemistry) PMID:24550312
- Ncc69 (sodium chloride cotransporter 69): (adult stage, immunohistochemistry) PMID:30792494
- nrv2 (nervana 2): (adult stage, in situ reporter) PMID:19428365
- sws (swiss cheese): (adult stage, immunohistochemistry) PMID:15772346

Further genes annotated to more specific terms (4):
- dimm (dimmed)
- Ntan1 (N-terminal amidohydrolase 1)
- Gli (Gliotactin)
- moody (moody)
